# short perineum

Organism: Mus musculus
Source: Mouse Genome Informatics, Mammalian Phenotype annotations of single-gene genotypes

reduced length of the area between the genital organs and the anus that lies beneath the pelvic diaphragm

Genes whose perturbation gives this phenotype (9):
- Leat1 (lncRNA Efnb2 associated transcript 1): Leat1<Tg(Tyr)442Ove>/Leat1<Tg(Tyr)442Ove> PMID:31830612
- Ar (androgen receptor): Ar<tm1.1Jdz>/Y PMID:17317769
- Tac2 (tachykinin 2): Tac2<tm1Tigm>/Tac2<tm1Tigm> PMID:25574869
- Gata5 (GATA binding protein 5): Gata5<tm1Eno>/Gata5<tm1Eno> PMID:10866681; Gata5<tm1Eem>/Gata5<tm1Eem> PMID:19889636
- Hmga2 (high mobility group AT-hook 2): Hmga2<em1Sson>/Hmga2<em1Sson> PMID:34878116
- Hoxa10 (homeobox A10): Hoxa10<tm1Ipc>/Hoxa10<tm1Ipc> PMID:7667266
- Hoxa13 (homeobox A13): Hoxa13<Hd>/Hoxa13<Hd> PMID:10569982
- Foxp3 (forkhead box P3): Foxp3<sf>/Y PMID:2320565
- Wdr11 (WD repeat domain 11): Wdr11<Gt(Ayu21-KBW205)Imeg>/Wdr11<Gt(Ayu21-KBW205)Imeg> PMID:29263200

Identifier: MP:0003550
Synonyms: decreased perineum length
Parent terms: is a abnormal anogenital distance
